Organism: Gallus gallus
Source: Gene Ontology annotations
Aspect: molecular function
Evidence codes: IEA electronic annotation

Genes annotated directly (1):
- INPP5F (inositol polyphosphate-5-phosphatase F): enables, IEA

Further genes annotated to more specific terms (5):
SYNJ1 INPP4A TMEM55A INPP4B PIP4P1

GO term: phosphatidylinositol phosphate 4-phosphatase activity
Catalysis of the removal of the 4-phosphate group of a phosphatidylinositol phosphate.
Identifier: GO:0034596
Synonyms: phosphoinositide 4-phosphatase activity; PI(4)P-phosphatase activity; PI4P-phosphatase activity; PtdIns4P-phosphatase activity
Parent terms: is a phosphatidylinositol phosphate phosphatase activity
Child terms with annotated genes: phosphatidylinositol-3,4-bisphosphate 4-phosphatase activity (2); phosphatidylinositol-4,5-bisphosphate 4-phosphatase activity (2); phosphatidylinositol-4-phosphate phosphatase activity (2)
